Organism: Homo sapiens
Source: Harmonizome dataset GeneRIF Biological Term Annotations
Set type: biological term
Association: gene-biological term associations from literature-supported statements describing functions of genes
Measurement: association by literature curation

Genes (1112):
ABCA1, ABCB1, ABCB11, ABCB4, ABCB5, ABCC1, ABCC2, ABCC3, ABCG2, ABL1, ABRAXAS1, ACD, ACE, ACKR2, ACKR3, ACP1, ACP5, ADAM15, ADAM17, ADAM19, ADAM8, ADAMTS13, ADARB1, ADGRE5, ADH1B,
ADH4, ADH5, ADIPOQ, ADM, ADSL, AGER, AGT, AGTR1, AHR, AHSG, AIMP1, AKAP12, AKR1C1, AKT1, AKT2, ALDH1A1, ALDH1A3, ALOX5, ALYREF, AMH, ANG, ANGPT2, ANO1, ANPEP, ANXA1,
ANXA3, APAF1, APC, APEX1, APLN, APOA1, APOA5, APOB, APOBEC3G, APOE, APOH, APP, AQP1, AQP4, AR, ARG1, ARHGAP45, ARHGDIB, ARSA, ASAH1, ASAP1, ASPM, ASS1, ATAD3A, ATF3,
ATF4, ATG5, ATM, ATP2A2, ATP2B1, ATP2B4, ATP2C1, ATP5PF, AURKA, AXIN1, AZGP1, B3GAT1, B4GALT3, BAG1, BANP, BBS1, BBS2, BCAR1, BCL10, BCL2, BCL2A1, BCL2L1, BDNF, BECN1, BFAR,
BGLAP, BIN1, BIRC2, BIRC3, BIRC5, BIRC7, BMF, BMI1, BMP2, BMP4, BMP7, BMPR1B, BMPR2, BNIP3, BRAF, BRAP, BRCA1, BRCA2, BSG, BST2, BTG2, BUB1B, C1QA, C1QC, C3,
C5AR1, C5AR2, CA9, CACNA1C, CACNA1E, CALCA, CALML3, CAMK4, CASP3, CASP8, CASP8AP2, CAT, CAV1, CBX3, CBX7, CCL15, CCL2, CCL21, CCL22, CCL25, CCL26, CCL5, CCN1, CCN2, CCNA2,
CCNB1, CCND1, CCND2, CCNE1, CCR1, CCR5, CCR7, CCR9, CD14, CD163, CD1B, CD24, CD244, CD247, CD274, CD276, CD34, CD36, CD38, CD3D, CD3E, CD3G, CD4, CD40, CD40LG,
CD44, CD47, CD5, CD69, CD72, CD80, CD81, CD9, CDC25C, CDC42BPA, CDCA7L, CDH1, CDH13, CDH2, CDH5, CDIP1, CDK2, CDK2AP1, CDK4, CDK6, CDKN1A, CDKN1B, CDKN2A, CDR2, CEACAM1,
CEBPB, CEBPE, CERS6, CETN2, CFH, CFL1, CFTR, CGB3, CGB5, CHEK1, CHFR, CHI3L1, CHRM2, CHRM3, CHRNA1, CHRNA4, CHRNA5, CHUK, CIP2A, CKS1B, CKS2, CLCNKB, CLDN18, CLDN4, CLDN7,
CLEC16A, CLN3, CLOCK, CLSTN1, CLTC, CLU, CMTM5, CNTFR, COL15A1, COL18A1, COL25A1, COL4A3, COL6A1, COMT, COPD, COPS5, CPB2, CR1, CR2, CRH, CRIM1, CRP, CRY1, CSF1, CSF1R,
CSPG4, CTAGE1, CTCFL, CTF1, CTNNA1, CTNNB1, CTNND1, CTSS, CTTN, CXCL10, CXCL12, CXCL13, CXCL16, CXCL6, CXCL8, CXCR2, CXCR3, CXCR4, CXCR6, CXXC5, CYBA, CYBB, CYGB, CYP11B2, CYP19A1,
CYP1A1, CYP26A1, CYP27B1, CYP2A6, D6S207E, DAB2, DAB2IP, DAOA, DAPK1, DCBLD2, DCPH1, DCX, DDA1, DEF6, DEFB4A, DEK, DICER1, DIO1, DKC1, DLG4, DLK1, DNAAF4, DNAJA3, DNM1L, DNMT1,
DNMT3B, DPP4, DRD2, DRD4, DSPP, DTNBP1, DYSF, E2F1, E2F5, EDN1, EEF1A1, EEF1A2, EGFR, EGLN2, EIF2AK2, EIF2AK3, EIF2B4, EIF2S1, EIF3H, EIF5A, ELANE, ELAVL1, ELK1, ELK4, ENAH,
ENG, ENO2, ENOX2, EP300, EPAS1, EPCAM, EPOR, EPPIN, ERBB2, ERBB3, ERBB4, ERCC1, ERCC2, ERCC4, EREG, ERG, ERN1, ERP29, ERRFI1, ESR1, ESR2, ETS1, EZH2, EZR, F11,
F11R, F2R, F2RL1, F3, F7, FABP1, FABP7, FAS, FASLG, FASN, FBXW7, FCGR2A, FCGR2B, FCGR3A, FCGR3B, FCGRT, FER, FGF21, FGF23, FGF6, FGF7, FGFR2, FGFR4, FHL2, FKBP5,
FLNA, FLOT1, FLT1, FLT3, FMR1, FN1, FOXF1, FOXL2, FOXM1, FOXO1, FOXO3, FOXP3, FSCN1, FTO, FUT4, FXYD2, GABPA, GAD1, GADD45A, GALNT9, GALT, GATA3, GFAP, GH1, GHRL,
GHSR, GJA1, GJB1, GJB2, GJC2, GLI1, GLI2, GLO1, GLS, GNAO1, GNLY, GPC1, GPER1, GPR55, GRB14, GREM1, GRIN2B, GRK2, GSDME, GSK3B, GSN, GSTA1, GSTM1, H2AX, H2AZ1,
HACE1, HAMP, HAVCR2, HBA1, HBA2, HBB, HDAC1, HDAC4, HELB, HFE, HGF, HIF1A, HLA-B, HLA-C, HLA-DQB1, HLA-DRB1, HLA-E, HLA-F, HLA-G, HMGA1, HMGA2, HMGB1, HMMR, HMOX1, HNRNPA1,
HNRNPA2B1, HOXA@, HOXB1, HOXB3, HOXB4, HOXD3, HP, HPSE, HRAS, HSD11B1, HSP90AA1, HSP90AB1, HSP90B1, HSPA1A, HSPA2, HSPA4, HSPA5, HSPB1, HSPBP1, HTRA1, HUS1, HYAL1, HYAL2, ICAM1, ICOS,
ID1, IDE, IDH1, IDH2, IDO1, IER3, IFI16, IFIH1, IFNAR1, IFNG, IFNL3, IFNLR1, IGF1, IGF1R, IGF2, IGF2BP1, IGF2BP3, IGFBP3, IGFBP4, IGFBP5, IHH, IL10, IL13, IL17A, IL18,
IL1A, IL1R2, IL1RN, IL2, IL21, IL24, IL2RA, IL2RB, IL3, IL31, IL33R, IL4R, IL5, IL6, IL6R, IL7R, ILK, ING2, IQSEC1, IRF1, IRF3, IRF4, IRF5, IRF7, IRS1,
ISCU, ITGAL, ITGAM, ITGAV, ITGAX, ITGB1, ITGB3, ITGB6, ITK, JAK2, KAT2B, KATNAL2, KCNA3, KCNA5, KCNJ12, KCNJ2, KCNJ4, KCNK5, KCNMA1, KCTD9, KDM1A, KDR, KHDRBS3, KIF11, KIT,
KL, KLF4, KLF6, KLK10, KLK3, KLRC1, KLRC2, KLRK1, KPNA2, KRAS, KRIT1, KRT19, KRT20, KSR1, LAMA3, LAMB3, LAMC2, LAMP1, LAMP2, LASP1, LATS2, LCK, LCN2, LCT, LDHA,
LDLR, LEP, LFNG, LGALS1, LGALS3, LGALS3BP, LIG4, LIMA1, LIPC, LMNA, LMO7, LPCAT1, LPL, LRRC32, LTA4H, LYN, LYZ, MAD1L1, MAD2L1, MAEA, MAFB, MAGEC2, MAGI1, MALAT1, MAOA,
MAOB, MAP1LC3B, MAP2K1, MAP3K7, MAPK1, MAPK3, MAPT, MARCHF7, MARK4, MASP1, MAX, MBD2, MBL2, MCAM, MCL1, MCM2, MDK, MDM2, MED1, MED15, MEF2A, MELK, MERTK, MET, MGMT,
MICA, MIF, MIR101-1, MIR124-3, MIR126, MIR128-1, MIR135B, MIR139, MIR145, MIR155, MIR182, MIR195, MIR199B, MIR200C, MIR21, MIR210, MIR216A, MIR22, MIR221, MIR222, MIR223, MIR29A, MIR31, MIR320A, MIR337,
MIR342, MIR34A, MIR34B, MIR373, MIR378A, MIR494, MIRLET7A1, MITF, MKI67, MKKS, MLANA, MLH1, MME, MMP1, MMP14, MMP16, MMP2, MMP25, MMP3, MMP7, MMP9, MN1, MPG, MPL, MPO,
MRE11, MSH2, MSI2, MT-ND5, MTA1, MTDH, MTM1, MTOR, MUC1, MUC16, MVP, MX1, MYB, MYC, MYCN, MYH10, NAMPT, NCAM1, NCOA3, NCOA4, NDRG2, NEDD9, NEFL, NES, NEUROD1,
NEUROG1, NEWENTRY, NF1, NFATC1, NFATC2, NFE2L2, NFIB, NFIL3, NFKB1, NGF, NGFR, NHERF1, NID2, NIPBL, NKD1, NLGN3, NLGN4X, NLRC5, NLRP3, NME1, NNT, NOD1, NOD2, NODAL, NOLC1,
NOS2, NOS3, NOTCH1, NOVA1, NPAT, NPHS1, NPHS2, NPM1, NPPB, NPR2, NPTX1, NPTX2, NPTXR, NPY, NQO1, NR3C1, NR4A3, NRBP1, NRG1, NRGN, NT5E, NTF3, NUAK1, NUDT6, NUMB,
NUS1, OLIG1, OLR1, OPA1, OPRK1, OTOF, OXTR, P2RX7, P2RY12, PAK1, PAK2, PAPPA, PARK7, PAX6, PAX8, PBK, PBX1, PCA3, PCBP1, PCLO, PCNA, PDCD1, PDCD2, PDCD4, PDE7B,
PDGFB, PDGFRB, PDPN, PDX1, PDYN, PEA15, PEBP1, PEBP4, PER2, PERP, PEX5, PFKFB4, PGD, PGF, PGP, PGR, PHLPP2, PICK1, PIGC, PIGR, PIK3CA, PIK3CG, PIM1, PIN1, PIP5K1C,
PITX2, PKHD1, PKM, PKP2, PLA2G4A, PLA2R1, PLAC1, PLAU, PLAUR, PLCB2, PLCE1, PLEC, PLXNB1, PML, PNPLA6, POLG, PON1, POSTN, POT1, PPARG, PPIA, PPP1R7, PPP1R9B, PPP3CC, PRAME,
PRDM1, PRDX4, PRKCA, PRKDC, PRKN, PRMT5, PRNP, PROC, PROM1, PRR5, PRSS8, PRTN3, PSAT1, PSCA, PSMB11, PTCH1, PTEN, PTGDR, PTGER1, PTGER4, PTGFRN, PTGS1, PTGS2, PTH, PTH1R,
PTK2, PTP4A1, PTP4A2, PTP4A3, PTPN11, PTPN12, PTPN6, PTPRC, PVR, PYCARD, PYY, RAB15, RAB27A, RAB4A, RAB5A, RAB7A, RAC1, RAD51, RAD9A, RAF1, RAP1A, RAP1GAP, RASSF1, RASSF2, RB1,
RBBP8, RBM8A, RBP4, RCHY1, RECK, RELA, RELB, RELN, RET, RETN, RHOA, RIPK3, RND3, RNF14, ROBO1, ROCK2, RPA1, RPL10, RPL39L, RPS19, RPS6KB1, RRM2, RRM2B, RSF1, RUNX3,
S100A4, S100A6, S100A9, S100B, S1PR1, SAE1, SALL1, SATB1, SCARB1, SCGB1A1, SCGB1D2, SCGB3A2, SCN5A, SDHA, SEC62, SELE, SELP, SEMA3A, SEMA4D, SERPINA1, SERPINA12, SERPINA5, SERPINB1, SERPINB3, SERPINB5,
SERPINE1, SFN, SFRP1, SFTPD, SGPP1, SGTA, SHC1, SIGLEC5, SIK3, SIRPA, SIRT1, SIRT3, SKP2, SLAMF1, SLC18A3, SLC1A5, SLC24A5, SLC2A1, SLC30A8, SLC31A2, SLC45A3, SLC5A1, SLC6A3, SLC6A4, SLC6A9,
SLC9A1, SMAD7, SMARCA2, SMARCA4, SMARCA5, SMARCB1, SMC1A, SMN2, SMO, SNAI1, SNAI2, SNAP23, SNCA, SNCG, SNRPE, SNTG2, SOCS1, SOCS2, SOCS3, SOD1, SOD2, SOX2, SOX7, SP1, SPARC,
SPARCL1, SPDYA, SPINT1, SPP1, SPRY2, SQSTM1, SRA1, SRC, SRF, SRSF1, SST, ST14, STAB1, STAB2, STAT3, STAT5A, STAT6, STC2, STK11, STK3, STK4, STMN1, STN1, STX4, SUMO2,
SUMO3, SYK, TAC1, TACR1, TACSTD2, TAP1, TAP2, TAS2R38, TBX15, TBX21, TBX22, TCL1A, TDP1, TDP2, TERT, TFAP2A, TFAP2C, TFF2, TFF3, TFR2, TGFB1, TGFBR1, TGFBR2, TGM3, TIAM1,
TIMP1, TIMP3, TJP1, TK1, TKTL1, TLR1, TLR2, TLR4, TLR7, TLR9, TMEFF2, TMEM67, TMPRSS2, TMSB15A, TNF, TNFRSF10A, TNFRSF10D, TNFRSF11B, TNFRSF12A, TNFRSF8, TNFRSF9, TNFSF10, TNFSF13, TNFSF13B, TNFSF4,
TNNT2, TNS4, TOP1, TOP2A, TOPBP1, TP53, TP53BP1, TP63, TP73, TPH1, TPO, TPT1, TPX2, TRD, TREM1, TREM2, TRG, TRIM24, TRO, TRPV1, TRPV5, TRPV6, TSLP, TSPAN13, TTR,
TWIST1, TWIST2, TYMS, UBA2, UBE2I, UBE2T, UCN, VAMP7, VASP, VCAM1, VCAN, VCL, VCP, VDR, VEGFA, VEGFC, VHL, VIL1, VIM, VWF, WARS1, WASF2, WRN, WWOX, XBP1,
XRCC1, XYLT1, YBX1, YIPF3, YY1, ZAP70, ZAR1, ZEB2, ZFP36, ZMPSTE24, ZNF217, ZNRF3

Gene set: correlates
